# negative regulation of synaptic transmission, glutamatergic

Organism: Canis lupus familiaris
Source: Gene Ontology annotations
Aspect: biological process
Evidence codes: IBA biological aspect of ancestor; IEA electronic annotation

Any process that stops, prevents, or reduces the frequency, rate or extent of glutamatergic synaptic transmission, the process of communication from a neuron to another neuron across a synapse using the neurotransmitter glutamate.

Genes annotated directly (4):
- DRD2 (dopamine receptor D2): involved in, IBA; IEA
- DRD3 (dopamine receptor D3): involved in, IBA; IEA
- DRD4 (dopamine receptor D4): involved in, IBA; IEA
- ATAD1 (ATPase family AAA domain containing 1): involved in, IEA

Identifier: GO:0051967
Synonyms: down regulation of synaptic transmission, glutamatergic; down-regulation of synaptic transmission, glutamatergic; downregulation of synaptic transmission, glutamatergic
Parent terms: is a negative regulation of synaptic transmission; is a regulation of synaptic transmission, glutamatergic
Regulates: negatively regulates synaptic transmission, glutamatergic
